# positive regulation of lipid catabolic process

Organism: Macaca mulatta
Source: Gene Ontology annotations
Aspect: biological process
Evidence codes: IEA electronic annotation; ISS sequence or structural similarity

Any process that activates or increases the frequency, rate or extent of the chemical reactions and pathways resulting in the breakdown of lipids.

Genes annotated directly (1):
- ADRB3 (adrenoceptor beta 3): involved in, ISS

Genes annotated directly: involved in, IEA (7):
- ABHD5 (abhydrolase domain containing 5, lysophosphatidic acid acyltransferase)
- ADIPOQ (adiponectin, C1Q and collagen domain containing)
- ADIPOR1 (adiponectin receptor 1)
- ANGPTL3 (angiopoietin like 3)
- APOA2 (apolipoprotein A2)
- APOA5 (apolipoprotein A5)
- SCT (secretin)

Further genes annotated to more specific terms (12):
- ABCD2 (ATP binding cassette subfamily D member 2)
- PRKCD (protein kinase C delta)
- ABCD1 (ATP binding cassette subfamily D member 1)
- DAGLB (diacylglycerol lipase beta)
- ENPP7 (ectonucleotide pyrophosphatase/phosphodiesterase 7)
- IRS2 (insulin receptor substrate 2)
- APOA4 (apolipoprotein A4)
- PLIN5 (perilipin 5)
- AKT2 (AKT serine/threonine kinase 2)
- PNPLA2 (patatin like phospholipase domain containing 2)
- IRS1 (insulin receptor substrate 1)
- PRKACA (protein kinase cAMP-activated catalytic subunit alpha)

Identifier: GO:0050996
Synonyms: positive regulation of lipid breakdown; positive regulation of lipid catabolism; positive regulation of lipid degradation; up regulation of lipid catabolic process; up-regulation of lipid catabolic process; upregulation of lipid catabolic process
Parent terms: is a positive regulation of catabolic process; is a positive regulation of lipid metabolic process; is a regulation of lipid catabolic process
Regulates: positively regulates lipid catabolic process
Child terms with annotated genes: positive regulation of triglyceride catabolic process (6); positive regulation of fatty acid beta-oxidation (6); positive regulation of phospholipid catabolic process (2); positive regulation of glucosylceramide catabolic process (1)
